Disease: gastric body carcinoma
Species: Homo sapiens
Database: Rat Genome Database disease ontology annotations
Identifier: DOID:6705
Synonyms: cancer of body of stomach; carcinoma of body of stomach
Parent terms: is a stomach carcinoma
Evidence codes: IEP expression pattern

Genes annotated directly (1):
- DNMT3B (DNA methyltransferase 3 beta): IEP PMID:20127025
